# African trypanosomiasis

Organism: Mus musculus
Source: miEAA, KEGG mature

microRNAs (72):
mmu-miR-27a-3p, mmu-miR-362-3p, mmu-miR-466d-3p, mmu-miR-882, mmu-miR-23a-3p, mmu-miR-362-5p, mmu-miR-185-5p, mmu-miR-124-3p, mmu-miR-377-3p, mmu-miR-223-3p, mmu-miR-669m-3p, mmu-miR-466d-5p, mmu-miR-324-3p, mmu-miR-3473a, mmu-miR-489-3p, mmu-miR-694, mmu-miR-298-5p, mmu-miR-126a-5p, mmu-miR-146a-5p, mmu-miR-7a-1-3p, mmu-miR-466l-5p, mmu-miR-125a-5p, mmu-miR-19a-3p, mmu-miR-125b-5p, mmu-miR-466f-3p,
mmu-miR-466i-5p, mmu-miR-98-5p, mmu-miR-136-5p, mmu-miR-467f, mmu-miR-15a-5p, mmu-miR-297a-5p, mmu-miR-340-5p, mmu-miR-692, mmu-miR-203-3p, mmu-let-7e-5p, mmu-miR-410-5p, mmu-miR-669c-3p, mmu-miR-26a-5p, mmu-let-7i-5p, mmu-miR-150-5p, mmu-miR-466l-3p, mmu-miR-466a-3p, mmu-miR-24-3p, mmu-miR-31-5p, mmu-miR-466o-3p, mmu-miR-876-5p, mmu-miR-3086-3p, mmu-miR-329-3p, mmu-miR-7a-2-3p, mmu-miR-21a-5p,
mmu-miR-297c-5p, mmu-miR-466m-3p, mmu-miR-297b-5p, mmu-miR-122-5p, mmu-miR-297b-3p, mmu-miR-181b-5p, mmu-miR-9-5p, mmu-miR-466e-3p, mmu-miR-425-5p, mmu-miR-741-3p, mmu-miR-142a-3p, mmu-miR-466k, mmu-miR-467g, mmu-miR-351-5p, mmu-miR-23b-3p, mmu-miR-669f-3p, mmu-miR-466n-3p, mmu-miR-181a-5p, mmu-miR-296-3p, mmu-miR-5125, mmu-miR-466q, mmu-miR-1a-3p
